Myeloperoxidase Measurement
Homo sapiens, DisGeNET, all sources

UMLS: C2698399
Class: Laboratory Procedure

Score 0.1 to 0.3 (15):
- ATP6V1B2 (ATPase H+ transporting V1 subunit B2)
- C2 (complement C2)
- CYP21A2 (cytochrome P450 family 21 subfamily A member 2)
- ACKR1 (atypical chemokine receptor 1 (Duffy blood group))
- CFH (complement factor H)
- MPO (myeloperoxidase)
- TRIM37 (tripartite motif containing 37)
- NOTCH4 (notch receptor 4)
- PPM1E (protein phosphatase, Mg2+/Mn2+ dependent 1E)
- RNF43 (ring finger protein 43)
- SMG8 (SMG8 nonsense mediated mRNA decay factor)
- SIRPB2 (signal regulatory protein beta 2)
- CADM3-AS1 (CADM3 antisense RNA 1)
- TSPOAP1-AS1 (TSPOAP1, SUPT4H1 and RNF43 antisense RNA 1)
- C2-AS1 (C2 antisense RNA 1)
